Organism: Saccharomyces cerevisiae S288C
Source: Gene Ontology annotations
Aspect: biological process
Evidence codes: IBA biological aspect of ancestor; IC inferred by curator; IDA direct assay; IEA electronic annotation; IGI genetic interaction; IMP mutant phenotype; ISA sequence alignment; ISS sequence or structural similarity; NAS non-traceable author statement

Genes annotated directly (123):
- tL(UAA)Q (tRNA-Leu): involved in, IMP PMID:16777356
- MRPL32: involved in, IC PMID:2060626; NAS PMID:25609543; IBA
- MRPL44: involved in, IC PMID:2060626; NAS PMID:25609543; IBA
- MRPL23: involved in, IC PMID:12392552; NAS PMID:25609543; IC PMID:9151978
- MRPL33: involved in, IC PMID:2060626; NAS PMID:25609543
- YNCI0007C (tRNA-Lys): involved in, IMP PMID:17560369
- MRPL1: involved in, IC PMID:12392552; NAS PMID:25609543
- YNCG0005W (tRNA-Lys): involved in, IMP PMID:17560369
- MRP2: involved in, IC PMID:11278769; NAS PMID:25609543; IBA
- MRPL39: involved in, IC PMID:2060626; NAS PMID:25609543
- MRP35: involved in, IC PMID:24675956; NAS PMID:25609543
- SOV1 (Sov1p): involved in, IMP PMID:32449921
- MRPL20: involved in, IC PMID:12392552; NAS PMID:25609543; IBA
- MTF2 (Mtf2p): involved in, IMP PMID:12637560
- MSE1 (glutamate--tRNA ligase MSE1): involved in, IMP PMID:7607232
- EHD3: involved in, NAS PMID:25609543; IC PMID:28154081
- RTC6: involved in, NAS PMID:25609543; ISA PMID:12392552
- YNCE0022C (tRNA-Lys): involved in, IMP PMID:17560369
- GTF1 (glutamyl-tRNA(Gln) amidotransferase subunit F): involved in, IEA
- MRPL6: involved in, IC PMID:12392552; NAS PMID:25609543; IC PMID:9151978
- YNCD0026W (tRNA-Lys): involved in, IMP PMID:17560369
- MHR1: involved in, NAS PMID:25609543; IEA
- MEF1 (Mef1p): involved in, IMP PMID:1935960
- MRPL49: involved in, IC PMID:12392552; NAS PMID:25609543; IC PMID:9151978; IBA
- MRPL7: involved in, NAS PMID:25609543; IC PMID:9151978
- MRPL13: involved in, IC PMID:2060626; NAS PMID:25609543
- IFM1: involved in, IMP PMID:1935960; IEA
- RSM25: involved in, IC PMID:11278769; NAS PMID:25609543
- MRP20: involved in, IMP PMID:1544898; NAS PMID:25609543; IBA
- MRP21: involved in, NAS PMID:25609543; IMP PMID:9528754
- YML6: involved in, NAS PMID:25609543; IC PMID:9151978
- HTS1 (histidine--tRNA ligase): involved in, IGI with tH(GUG)Q PMID:16777356; IBA
- MSR1 (arginine--tRNA ligase MSR1): involved in, IMP PMID:7607232; IBA
- YNCM0025C (tRNA-Lys): involved in, IMP PMID:17560369
- YNCC0009C (tRNA-Lys): involved in, IMP PMID:17560369
- RSM19: involved in, IC PMID:11278769; NAS PMID:25609543
- VAR1: involved in, IMP PMID:24186543; NAS PMID:25609543; IMP PMID:6250484
- MRPS8: involved in, IC PMID:12392552; NAS PMID:25609543
- MRPL50: involved in, IC PMID:12392552; NAS PMID:25609543; IBA
- MRPS5: involved in, IC PMID:11278769; NAS PMID:25609543
- MRPL16: involved in, NAS PMID:25609543; IMP PMID:7478995; IBA
- SLS1 (Sls1p): involved in, IMP PMID:12637560
- MRP1: involved in, IC PMID:11278769; NAS PMID:25609543
- MEF2: involved in, IBA; IEA; ISS PMID:19716793
- MRPL8: involved in, IC PMID:12392552; NAS PMID:25609543; IBA
- MRPS35: involved in, IC PMID:12392552; NAS PMID:25609543; IBA
- MNP1: involved in, IC PMID:24675956; NAS PMID:25609543
- tD(GUC)Q (tRNA-Asp): involved in, IMP PMID:7024270
- RSM26: involved in, IC PMID:11278769; NAS PMID:25609543
- FYV4: involved in, NAS PMID:25609543; IC PMID:28154081
- SWS2: involved in, IC PMID:12392552; NAS PMID:25609543; IC PMID:28154081
- MRPL40: involved in, IC PMID:12392552; NAS PMID:25609543; IC PMID:9151978
- PTH4 (Pth4p): involved in, IMP PMID:33686140; IEA
- YNCJ0018W (tRNA-Lys): involved in, IMP PMID:17560369
- RSM28: involved in, NAS PMID:25609543
- MRPS12: involved in, IC; NAS PMID:25609543; ISS PMID:11402041; ISA PMID:12392552
- MRPL51: involved in, IC PMID:12392552; NAS PMID:25609543; IEA; IBA
- QRI5: involved in, NAS PMID:25609543
- MSK1 (lysine--tRNA ligase MSK1): involved in, IMP PMID:17560369
- YNCG0041W (tRNA-Lys): involved in, IMP PMID:17560369
- YNCK0007W (tRNA-Lys): involved in, IMP PMID:17560369
- RSM7: involved in, IC PMID:11278769; NAS PMID:25609543
- MMF1 (isoleucine biosynthesis protein MMF1): involved in, IGI with MRPL38 PMID:15164357; IGI with MRPL40 PMID:15164357
- MRPL4: involved in, NAS PMID:25609543; IMP PMID:7828914; IBA
- IMG1: involved in, IC PMID:12392552; NAS PMID:25609543
- RML2: involved in, NAS PMID:25609543; IMP PMID:9079633; IBA
- MRPL11: involved in, NAS PMID:25609543; IC PMID:9151978
- DPC29: acts upstream of or within, IGI with MRP7 (occurs in matrix side of mitochondrial inner membrane) PMID:36620885; IMP (occurs in matrix side of mitochondrial inner membrane) PMID:36620885
- MRPL9: involved in, IC PMID:1597181; NAS PMID:25609543
- RSM18: involved in, IC PMID:11278769; NAS PMID:25609543
- MRPL3: involved in, IC PMID:12392552; NAS PMID:25609543
- MRPL17: involved in, IC PMID:12392552; NAS PMID:25609543; IC PMID:9151978
- TUF1: involved in, IGI with UniProtKB:Q9Y700 PMID:15695360; IGI with tL(UAA)Q PMID:16777356; IDA PMID:6353412
- MRP10: involved in, NAS PMID:25609543; IMP PMID:9065385; IEA; IBA
- IMG2: involved in, IC PMID:12392552; NAS PMID:25609543
- YNCP0010W (tRNA-Lys): involved in, IMP PMID:17560369
- MRPS16: involved in, IC PMID:12392552; NAS PMID:25609543
- MRPL37: involved in, IC PMID:2060626; NAS PMID:25609543
- ISM1 (isoleucine--tRNA ligase ISM1): involved in, IMP PMID:7607232; IBA
- YNCE0009C (tRNA-Lys): involved in, IMP PMID:17560369
- YNCD0029C (tRNA-Lys): involved in, IMP PMID:17560369
- MRF1 (Mrf1p): involved in, IMP PMID:14734569
- PET112 (glutamyl-tRNA(Gln) amidotransferase subunit PET112): involved in, IMP PMID:8082172; IBA; IEA
- MRPL22: involved in, IC PMID:12392552; NAS PMID:25609543
- MRPS18: involved in, IC PMID:12392552; NAS PMID:25609543; IC PMID:9151978
- MRP13: involved in, IC PMID:12392552; NAS PMID:25609543; IC PMID:9151978
- MRX14: involved in, NAS PMID:25609543; ISA PMID:12392552
- RSM23: involved in, IC PMID:11278769; NAS PMID:25609543; IEA
- 15S_RRNA (15S ribosomal RNA): involved in, IC PMID:6262728
- YNCG0007C (tRNA-Lys): involved in, IMP PMID:17560369
- tH(GUG)Q (tRNA-His): involved in, IMP PMID:16777356
- MRPL15: involved in, IC PMID:12392552; NAS PMID:25609543; IC PMID:9151978; IEA
- MRPL31: involved in, IC PMID:12392552; NAS PMID:25609543; IBA
- MRPL38: involved in, IC PMID:12392552; NAS PMID:25609543; IC PMID:9151978
- NAM2 (leucine--tRNA ligase NAM2): involved in, IGI with tL(UAA)Q PMID:16777356; IBA
- MRPL36: involved in, IMP PMID:19339279; NAS PMID:25609543; IEA; IBA
- RRF1 (Rrf1p): involved in, IMP PMID:12853640
- MRP7: involved in, NAS PMID:25609543
- PTH1 (aminoacyl-tRNA hydrolase): involved in, IMP PMID:12799450
- RSO55 (Rso55p): involved in, IMP PMID:33686140; IEA
- MRPS28: involved in, IC PMID:11278769; NAS PMID:25609543
- RSM10: involved in, IC PMID:11278769; NAS PMID:25609543
- MRP51: involved in, NAS PMID:25609543; IMP PMID:9528754
- MRPS17: involved in, IC PMID:12392552; NAS PMID:25609543
- MRPL19: involved in, NAS PMID:25609543; IC PMID:9151978
- NAM9: involved in, IC PMID:11278769; NAS PMID:25609543
- YDR341C (arginine--tRNA ligase): involved in, IBA
- PET123: involved in, IC PMID:11278769; NAS PMID:25609543
- RSM27: involved in, IC PMID:11278769; NAS PMID:25609543
- MRP49: involved in, IMP PMID:1544898; NAS PMID:25609543; IBA
- RSM24: involved in, IC PMID:11278769; NAS PMID:25609543; IEA
- MRPL24: involved in, NAS PMID:25609543; IC PMID:9151978
- MRPL25: involved in, IC PMID:12392552; NAS PMID:25609543
- MRPL10: involved in, NAS PMID:25609543; IC PMID:9151978
- HER2 (glutamyl-tRNA(Gln) amidotransferase subunit HER2): involved in, IBA; IEA
- YNCF0014C (tRNA-Lys): involved in, IMP PMID:17560369
- MRPS9: involved in, IC PMID:11278769; NAS PMID:25609543
- MRP17: involved in, IC PMID:12392552; NAS PMID:25609543; IC PMID:9151978
- MRPL27: involved in, IC PMID:12392552; NAS PMID:25609543
- RSM22 (tRNA methyltransferase RSM22): involved in, IC PMID:11278769
- MRPL35: involved in, NAS PMID:25609543
- MRPL28: involved in, NAS PMID:25609543; IC PMID:9151978; IEA
- MRP4: involved in, IC PMID:11278769; NAS PMID:25609543

Complexes and other annotated entities (2):
- 54S mitochondrial large ribosomal subunit: involved in, NAS PMID:25609543
- 37S mitochondrial small ribosomal subunit: involved in, NAS PMID:25609543

Further genes annotated to more specific terms (39):
AEP2 AEP3 AIM23 ALA1 CDC65 DIA4 GRS1 GRS2 MRX8 MSC6 MSD1 MSF1 MSS116 MST1 MSW1 MSY1 PET309 SLM5 tA(UGC)Q tC(GCA)Q tE(UUC)Q tF(GAA)Q tG(UCC)Q tI(GAU)Q tK(UUU)Q
tM(CAU)Q1 tM(CAU)Q2 tN(GUU)Q tP(UGG)Q tQ(UUG)Q tR(ACG)Q2 tR(UCU)Q1 tS(GCU)Q1 tS(UGA)Q2 tT(UAG)Q2 tT(UGU)Q1 tV(UAC)Q tW(UCA)Q tY(GUA)Q

GO term: mitochondrial translation
The chemical reactions and pathways resulting in the formation of a protein in a mitochondrion. This is a ribosome-mediated process in which the information in messenger RNA (mRNA) is used to specify the sequence of amino acids in the protein; the mitochondrion has its own ribosomes and transfer RNAs, and uses a genetic code that differs from the nuclear code.
Identifier: GO:0032543
Synonyms: mitochondrial protein anabolism; mitochondrial protein biosynthesis; mitochondrial protein formation; mitochondrial protein synthesis; mitochondrial protein translation
Parent terms: is a translation; part of mitochondrial gene expression
Child terms with annotated genes: mitochondrial translational initiation (14); mitochondrial translational elongation (26); mitochondrial translational termination (3); tRNA aminoacylation for mitochondrial protein translation (13)
